Phenotype: Perianal dermatitis
Species: Homo sapiens
Database: Human Phenotype Ontology gene annotations
Description: The presence of a rash (change of color and texture) of the perianal skin.
Identifier: HP:0011131
Synonyms: Perianal rash
Parent terms: is a Abnormal anus morphology

Genes with this phenotype in their diseases (2):
- DEF6 (DEF6 guanine nucleotide exchange factor): immunodeficiency 87 and autoimmunity (OMIM:619573, 1/3)
- ADAM17 (ADAM metallopeptidase domain 17): Neonatal erythroderma-autoinflammation-inflammatory bowel disease syndrome (ORPHA:294023, frequent)
